Organism: Candida albicans SC5314
Source: Gene Ontology annotations
Aspect: molecular function
Evidence codes: IBA biological aspect of ancestor

Genes annotated directly (1):
- CAALFM_C701350CA (uncharacterized protein): enables, IBA

GO term: protein-containing complex stabilizing activity
A molecular function that involves direct binding to one of the subunits of a protein-containing complex, thus preventing an interaction with a factor that would promote dissociation of the complex.
Identifier: GO:0140777
Parent terms: is a molecular_function
